Relations of Homo sapiens NAP1L4 in curated interaction databases, through Pathway Commons

NAP1L4 interacts with ACBD5 (BioGRID) [PMID 34079125]; ANAPC1 (BioGRID) [PMID 26344197]; ANAPC10 (BioGRID) [PMID 26344197]; ANAPC7 (BioGRID) [PMID 26344197]; ANLN (BioGRID) [PMID 31586073]; APEX1 (BioGRID) [PMID 28986522]; ARHGAP24 (BioGRID) [PMID 36168627]; ARL3 (BioGRID) [PMID 35271311]; ASPM (IntAct/BioGRID) [PMID 26496610, 28436967]; ATG16L1 (BioGRID) [PMID 30196744, 37689310]; AURKAIP1 (IntAct/BioGRID) [PMID 29568061]; BAP1 (BioGRID) [PMID 34591877, 35446349]; BCOR (BioGRID) [PMID 26687479]; BDKRB1 (IntAct/BioGRID) [PMID 28298427]; BICD2 (BioGRID) [PMID 28718761]; BRD1 (IntAct/BioGRID) [PMID 27142060]; BRD4 (BioGRID) [PMID 32416067]; BTF3 (BioGRID) [PMID 33644029]; CAND1 (IntAct/BioGRID) [PMID 21145461]; CAPZA2 (IntAct/BioGRID) [PMID 26496610]; CAPZB (BioGRID) [PMID 35271311]; CCDC71 (BioGRID) [PMID 34780483]; CCNF (BioGRID) [PMID 33729478, 36114006]; CD274 (BioGRID) [PMID 32941674]; CDC16 (BioGRID) [PMID 26344197].
NAP1L4 interacts with CDC23 (BioGRID) [PMID 26344197]; CDKN3 (BioGRID) [PMID 27432908]; CEP120 (IntAct/BioGRID) [PMID 26638075]; CEP250 (BioGRID) [PMID 23443559]; CEP78 (BioGRID) [PMID 35271311]; CFDP1 (BioGRID) [PMID 35831314]; CFTR (IntAct) [PMID 36012204]; CHMP4B (BioGRID) [PMID 31586073]; CHMP4C (BioGRID) [PMID 31586073]; CLEC16A (BioGRID) [PMID 36538041]; COX8A (BioGRID) [PMID 34079125]; CSAG1 (IntAct) [PMID 32761762]; CSNK2A1 (BioGRID/HPRD) [PMID 10764593, 22939629]; CSNK2A2 (HPRD) [PMID 10764593]; CTIF (BioGRID) [PMID 29395067]; CTNNA1 (BioGRID) [PMID 37381005]; CUL1 (IntAct/BioGRID) [PMID 21145461]; CUL3 (IntAct/BioGRID) [PMID 21145461, 35563538]; CUL5 (IntAct/BioGRID) [PMID 21145461]; DBN1 (IntAct/BioGRID) [PMID 26496610]; DCTN1 (IntAct/BioGRID) [PMID 26638075, 34079125]; DGKZ (BioGRID) [PMID 33961781]; DIRAS3 (BioGRID) [PMID 34079125]; DNAJB7 (BioGRID) [PMID 33957083]; DPF2 (BioGRID) [PMID 28533407].
NAP1L4 interacts with DSP (IntAct/BioGRID) [PMID 26496610]; DUSP22 (BioGRID) [PMID 28675297]; E2F1 (BIND) [PMID 12808131]; E2F4 (BioGRID) [PMID 35253629]; EFTUD2 (BioGRID) [PMID 28515276]; EGLN3 (BioGRID) [PMID 26972000]; EIF3A (BioGRID) [PMID 22939629]; EIF3C (BioGRID) [PMID 22939629]; EIF3E (BioGRID) [PMID 22939629]; EIF3H (BioGRID) [PMID 35831314]; EIF3L (BioGRID) [PMID 35831314]; EIF3M (BioGRID) [PMID 35831314]; ELAVL1 (BioGRID) [PMID 19322201]; ENO1 (BioGRID) [PMID 22658674]; EP300 (BioGRID/HPRD) [PMID 11073993]; ESR1 (IntAct/BioGRID) [PMID 20348541, 31527615]; EZH2 (BioGRID) [PMID 27634302]; FAM120A (BioGRID) [PMID 29395067]; FBL (IntAct/BioGRID) [PMID 29568061, 34079125]; FGF11 (BioGRID) [PMID 28027390]; FKBP15 (BioGRID) [PMID 35831314]; FTSJ3 (BioGRID) [PMID 24778252]; GABARAPL2 (IntAct) [PMID 20562859]; GOLGA2 (BioGRID) [PMID 34079125]; GSK3A (BioGRID) [PMID 36779422].
NAP1L4 interacts with GSK3B (BioGRID) [PMID 36779422]; GTF2F1 (BioGRID) [PMID 35831314]; H1-0 (BioGRID) [PMID 35271311]; H1-1 (BioGRID) [PMID 9325046]; H1-6 (IntAct/BioGRID) [PMID 24981860]; H2AC11 (IntAct/BioGRID) [PMID 24463511, 33961781]; H2AC13 (IntAct/BioGRID) [PMID 24463511, 33961781]; H2AC15 (IntAct/BioGRID) [PMID 24463511, 33961781]; H2AC16 (IntAct/BioGRID) [PMID 24463511, 33961781]; H2AC17 (IntAct/BioGRID) [PMID 24463511, 33961781]; H2AC20 (BioGRID) [PMID 11073993]; H2AC4 (BioGRID/HPRD) [PMID 9325046, 27248496, 33961781]; H2AC8 (BioGRID/HPRD) [PMID 9325046, 27248496, 33961781]; H2AZ1 (IntAct/BioGRID) [PMID 24463511, 33961781]; H2BC1 (IntAct/BioGRID) [PMID 28514442, 33961781]; H2BC11 (BioGRID) [PMID 24981860]; H2BC21 (BioGRID/HPRD) [PMID 9325046, 35271311]; H2BC26 (BioGRID) [PMID 33961781]; H2BC3 (BioGRID) [PMID 27248496]; H3-4 (BioGRID/HPRD) [PMID 9325046]; H3C13 (BioGRID) [PMID 11073993, 29104064]; H3C14 (BioGRID) [PMID 11073993, 29104064]; H3C15 (BioGRID) [PMID 11073993, 29104064]; H4C1 (BioGRID) [PMID 9325046, 27248496]; H4C11 (BioGRID) [PMID 9325046, 27248496].
NAP1L4 interacts with H4C12 (BioGRID) [PMID 9325046, 27248496]; H4C13 (BioGRID) [PMID 9325046, 27248496]; H4C14 (BioGRID) [PMID 9325046, 27248496]; H4C15 (BioGRID) [PMID 9325046, 27248496]; H4C16 (BioGRID) [PMID 9325046, 27248496]; H4C2 (BioGRID) [PMID 9325046, 27248496]; H4C3 (BioGRID) [PMID 9325046, 27248496]; H4C4 (BioGRID) [PMID 9325046, 27248496]; H4C5 (BioGRID) [PMID 9325046, 27248496]; H4C6 (BioGRID) [PMID 9325046, 27248496]; H4C8 (BioGRID) [PMID 9325046, 27248496]; H4C9 (BioGRID) [PMID 9325046, 27248496]; HDAC2 (BioGRID) [PMID 30737378]; HEXIM1 (BioGRID) [PMID 29845934]; HMG20A (BioGRID) [PMID 24981860]; HNRNPH1 (BioGRID) [PMID 26760575]; HOOK2 (IntAct) [PMID 34882091]; HOOK3 (BioGRID) [PMID 28718761]; HSD17B10 (IntAct/BioGRID) [PMID 29128334]; HSPA1A (BioGRID) [PMID 32687490]; HSPA1B (BioGRID) [PMID 32687490]; HSPA7 (BioGRID) [PMID 32687490]; HSPA8 (BioGRID) [PMID 32687490]; IPO5 (BioGRID) [PMID 35271311]; IPO7 (BioGRID) [PMID 35271311].
NAP1L4 interacts with JAK3 (IntAct/BioGRID) [PMID 25852190, 32707033]; JUN (IntAct) [PMID 25609649]; KARS1 (BioGRID) [PMID 22863883]; KBTBD4 (BioGRID) [PMID 33417871]; KHSRP (BioGRID) [PMID 22863883]; KIF14 (BioGRID) [PMID 31586073]; KIF1C (IntAct) [PMID 36931259]; KIF20A (BioGRID) [PMID 31586073]; LCA5 (IntAct/BioGRID) [PMID 26638075]; LINC01554 (BioGRID) [PMID 30809309]; LRRK2 (IntAct) [PMID 23075850]; LTV1 (BioGRID) [PMID 35831314]; LYN (BioGRID) [PMID 34079125]; MAGED2 (IntAct/BioGRID) [PMID 23443559, 27120771, 28514442, 33961781]; MAP3K10 (IntAct/BioGRID) [PMID 32707033]; MAPK13 (IntAct) [PMID 19135240]; MAPT (IntAct) [PMID 26269332, 35063084]; MATR3 (IntAct/BioGRID) [PMID 26496610]; MEPCE (BioGRID) [PMID 29845934]; MOB3C (BioGRID) [PMID 37536630]; MOV10 (BioGRID) [PMID 22658674]; MRPL35 (IntAct/BioGRID) [PMID 28514442]; MRPL39 (BioGRID) [PMID 24981860]; MRPL43 (BioGRID) [PMID 24981860]; MST1R (IntAct/BioGRID) [PMID 35384245].
NAP1L4 interacts with MTNR1A (IntAct/BioGRID) [PMID 26514267]; MYLK2 (IntAct/BioGRID) [PMID 31980649]; MYO9B (BioGRID) [PMID 35271311]; NAA40 (BioGRID) [PMID 33916271]; NAP1L1 (IntAct/BioGRID) [PMID 22863883, 22939629, 24981860, 26186194, 28514442, 33961781 and 1 more]; NAP1L5 (IntAct/BioGRID) [PMID 24981860, 28514442]; NCBP1 (BioGRID) [PMID 22863883]; NCL (BioGRID) [PMID 22939629, 26344197, 35831314]; NHLH1 (IntAct/BioGRID) [PMID 35140242]; NOP14 (BioGRID) [PMID 35831314]; NPM1 (IntAct/BioGRID) [PMID 22939629, 26496610]; NTRK1 (BioGRID) [PMID 25921289]; NXF1 (BioGRID) [PMID 22658674]; OFD1 (IntAct/BioGRID) [PMID 26638075]; OGT (BioGRID) [PMID 32994395]; OTUB1 (IntAct) [PMID 26752685]; P2RY6 (IntAct/BioGRID) [PMID 30833792]; PCNT (BioGRID) [PMID 34079125]; PES1 (BioGRID) [PMID 22939629, 26344197]; PHF14 (BioGRID) [PMID 24981860]; PHLPP1 (BioGRID) [PMID 33397691]; PIH1D1 (BioGRID) [PMID 28515276]; PKN3 (IntAct/BioGRID) [PMID 32707033]; PPM1G (BioGRID) [PMID 24981860]; PRC1 (BioGRID) [PMID 31586073].
NAP1L4 interacts with PRKACG (IntAct/BioGRID) [PMID 32707033]; PRKCZ (IntAct/BioGRID) [PMID 31980649]; PRKN (BioGRID) [PMID 35256949, 35987950]; PRPF8 (BioGRID) [PMID 28515276]; PTCD3 (BioGRID) [PMID 35831314]; PTP4A3 (BioGRID) [PMID 28675297]; PTPN4 (BioGRID) [PMID 28675297]; RAB11A (BioGRID) [PMID 37232246]; RAB25 (BioGRID) [PMID 37232246]; RARA (BioGRID) [PMID 22939629, 26496610]; RBM39 (BioGRID) [PMID 35271311]; RECQL4 (BioGRID) [PMID 29229926, 34921745]; RICTOR (BioGRID) [PMID 35973513]; RNF43 (BioGRID) [PMID 34702444]; RPGRIP1 (IntAct/BioGRID) [PMID 26638075]; RPL18 (IntAct/BioGRID) [PMID 28514442, 33961781]; RPL23A (BioGRID) [PMID 33961781]; RPL23AP32 (BioGRID) [PMID 33961781]; RPL31 (BioGRID) [PMID 34079125]; RPL36AL (BioGRID) [PMID 33961781]; RPS6KA2 (BioGRID) [PMID 31678930]; RUFY1 (BioGRID) [PMID 36282215]; RYBP (IntAct) [PMID 34316702]; SLC16A11 (IntAct) [PMID 28666119]; SMG7 (BioGRID) [PMID 29395067].
NAP1L4 interacts with SNCA (BioGRID) [PMID 36634849]; SOD1 (IntAct/BioGRID) [PMID 29128334]; SOX2 (IntAct/BioGRID) [PMID 23667531]; SPICE1 (IntAct/BioGRID) [PMID 26638075]; SPZ1 (IntAct/BioGRID) [PMID 35140242]; SSX2IP (IntAct/BioGRID) [PMID 26638075]; STIP1 (BioGRID) [PMID 33239621]; SWSAP1 (IntAct) [PMID 31665741]; SYNPO (IntAct/BioGRID) [PMID 26496610]; TAF1 (BIND) [PMID 12808131]; TAF3 (BioGRID) [PMID 26344197]; TAF4 (BioGRID) [PMID 26344197]; TES (BioGRID) [PMID 28378594]; TIPARP (BioGRID) [PMID 35439318]; TNFRSF10A (IntAct/BioGRID) [PMID 30833792]; TRIM14 (BioGRID) [PMID 29053956]; TRIM25 (BioGRID) [PMID 29117863]; TRIM67 (BioGRID) [PMID 36215168]; TSPYL4 (BioGRID) [PMID 24981860]; UBC (BioGRID) [PMID 34642328]; UBE2O (BioGRID) [PMID 34921745, 35915257, 36273042]; UNK (BioGRID) [PMID 25737280]; UTP25 (BioGRID) [PMID 24981860]; VAMP5 (IntAct/BioGRID) [PMID 30833792]; XPO1 (BioGRID) [PMID 26673895].
NAP1L4 interacts with ZDHHC5 (IntAct) [PMID 31402609]; ZNF330 (BioGRID) [PMID 34079125]; ZRANB1 (BioGRID) [PMID 35944360].